# ANAPC13

Organism: Homo sapiens
Source: miEAA, NPInter mature

microRNAs (95):
hsa-miR-103a-2-5p hsa-miR-1197 hsa-miR-1208 hsa-miR-1231 hsa-miR-1244 hsa-miR-1276 hsa-miR-1305 hsa-miR-1323 hsa-miR-140-3p hsa-miR-146a-3p hsa-miR-146b-3p hsa-miR-185-3p hsa-miR-1909-3p hsa-miR-196b-3p hsa-miR-199a-3p hsa-miR-199a-5p hsa-miR-199b-3p hsa-miR-199b-5p hsa-miR-2110 hsa-miR-216a-3p hsa-miR-2277-3p hsa-miR-23a-3p hsa-miR-23b-3p hsa-miR-25-3p hsa-miR-299-3p
hsa-miR-29a-3p hsa-miR-300 hsa-miR-302a-3p hsa-miR-302b-3p hsa-miR-302c-3p hsa-miR-302d-3p hsa-miR-302e hsa-miR-3120-3p hsa-miR-3121-3p hsa-miR-3133 hsa-miR-3150a-3p hsa-miR-3175 hsa-miR-32-3p hsa-miR-324-3p hsa-miR-330-3p hsa-miR-33a-3p hsa-miR-363-3p hsa-miR-367-3p hsa-miR-372-3p hsa-miR-373-3p hsa-miR-381-3p hsa-miR-4251 hsa-miR-4255 hsa-miR-4257 hsa-miR-4271
hsa-miR-4276 hsa-miR-4302 hsa-miR-4306 hsa-miR-4325 hsa-miR-450a-1-3p hsa-miR-452-3p hsa-miR-489-3p hsa-miR-491-3p hsa-miR-493-3p hsa-miR-506-3p hsa-miR-512-3p hsa-miR-513a-3p hsa-miR-514a-3p hsa-miR-514b-3p hsa-miR-516a-3p hsa-miR-516b-3p hsa-miR-518e-3p hsa-miR-520a-3p hsa-miR-520b-3p hsa-miR-520c-3p hsa-miR-520d-3p hsa-miR-520e-3p hsa-miR-520f-3p hsa-miR-539-5p hsa-miR-542-3p
hsa-miR-545-3p hsa-miR-548p hsa-miR-556-3p hsa-miR-583 hsa-miR-589-3p hsa-miR-600 hsa-miR-607 hsa-miR-629-3p hsa-miR-632 hsa-miR-642a-5p hsa-miR-646 hsa-miR-650 hsa-miR-759 hsa-miR-873-5p hsa-miR-877-3p hsa-miR-885-3p hsa-miR-92a-1-5p hsa-miR-92b-3p hsa-miR-96-3p hsa-miR-98-5p
